Transcription factor: UBP1 (upstream binding protein 1)
Species: Homo sapiens
Database: ChEA3 tissue library, pancreas
Content: genes co-expressed with the factor in samples of this tissue

Co-expressed genes (300):
CAPRIN1, PUM2, YWHAG, PTPN11, GTF2A1, ASXL2, KPNA1, PDCD6IP, SCYL2, PAPOLA, MSL2, MAPK1, TOP2B, PDS5A, RALGAPB, NUP153, NRDC, DCAF1, TARDBP, HNRNPH3, ACTR2, YTHDF3, API5, SEPTIN2, AP3M1,
CNOT1, GNB1, GSPT1, SOS1, CUL3, SYNCRIP, CTR9, LARP4, USP32, MED1, FBXO11, ZNF146, SACM1L, IQGAP1, TRIP12, OXSR1, TSLIG3B, XPO7, PIK3CA, RAB6A, AP1G1, ACTR3, CASC3, ZMYM4, DCAF17,
UBQLN1, NFYA, KDM1B, ZNF318, ANKFY1, SMCR8, HTATSF1, WASHC5, TSLIG3A, RIMOC1, ZNF41, IPO8, UBE4B, MED13L, SEC24B, STRN, TAB2, NR2C2, WNK1, PRPF8, TASOR, CUL1, PICALM, FAM120B, RAB10,
WWP1, MTMR2, SYNJ1, DDX3X, LSM14A, FAR1, PHF10, YWHAE, ATP2C1, ARCN1, ZFP91, WASHC2C, TRAPPC11, AGFG1, HNRNPA3, CAB39, CAP1, FAM91A1, TNKS2, BRPF3, USP12, TEAD1, EFCAB14, ATP2A2, VAPB,
PAK2, ANKRD40, HNRNPUL2-BSCL2, ATP13A3, RAD21, KCTD10, PRKD3, EXOC5, MED14, AFF1, VWA8, WASHC2A, UBE2K, CLIC4, TMEM131, ZFP1, EFR3A, RB1, EXOC2, PTP4A2, ZFR, CRKL, CS, SMARCA5, POLR3B,
AIDA, TAF13, NCOA5, C2CD5, WDR26, LMBR1, RC3H2, TCF12, PPP3CB, RHOA, RNF38, DCAF6, HNRNPU, TASOR2, BTRC, RAP2A, GABPA, IPO5, AFF4, ARMH3, OSBP, AMMECR1L, G3BP2, PAFAH1B1, DNAJC13,
ZBTB33, BIVM-ERCC5, PPP4R3B, SAP30L, MTMR12, NUS1, ATF2, AP2B1, C5orf24, PITPNB, PCYT1A, GXYLT1, JADE3, GSK3B, VPS54, CUL2, PIGCP1, MMGT1, EIF4EBP2, MED23, AGPS, STT3B, WDR48, ARNT, MED13,
FAM168A, SOS2, C5orf22, SIN3A, POGK, NOP14, CCDC6, THAP12, TBC1D5, PROSER1, GNA13, RNF111, FHIP2A, GPR107, WDR82, TFCP2, C6orf62, RBL2, AKAP11, NOMO1, PTBP3, MGAT5, UBFD1, ZMYND11, CNOT6,
AREL1, TRMT1L, RBAK, CCDC117, BICRAL, PURB, PIK3R4, CSNK2A2, GPBP1L1, USP7, SMG7, GARS1, HNRNPA2B1, CDV3, MTPN, ZNF317, VIRMA, ATP11B, USP24, URI1, ARFGEF1, OCRL, GTF3C4, UBE2E1, EIF4G3,
KCTD20, FOXJ3, MTRR, QSER1, SOCS4, WAC, LONRF1, PPP4R3A, CGGBP1, RABEP1, PTP4A1, ASAP1, YWHAZ, PANX1, MSN, MAPK14, HNRNPK, XRCC5, NUCLEOLIN, FBXO30, SACS, PUM1, MEX3C, MFAP3, MTM1,
IPO7, PIKFYVE, OTUD4, MTNAP1, KPNA4, LYSMD3, TRAPPC8, ADPRH, FXR1, MAP3K7, EPS15, SMIM13, QKI, DENND5A, PPP3R1, LATS1, PHTF2, MIOS, CREB1, PSME4, ATRN, STAG1, SP3, BBS10, CHUK,
TM9SF3, SCAF8, BCOR, ME1, RAPGEF6, TEX2, PRKACA, ADAR, ADO, SIK3, SPAST, NCOA3, NUP50, ZNF507, USO1, CBX1, UGP2, COX10, YES1, SIRT1, SEC24A, RP2, SENP1, CUL4A, RPS6KC1
